Gene set: Compact myelin
Species: Homo sapiens
Database: Enrichr library Jensen COMPARTMENTS
Set type: proteins located in a subcellular compartment
Resource: http://compartments.jensenlab.org/

Genes (14):
AKR1B1, ANXA2, CD59, JAM3, MAG, MARVELD2, MBP, MPDZ, NCMAP, PALS1, PMP22, PRKCI, PTEN, SIRT2
